# Kdm2b (lysine (K)-specific demethylase 2B) (part 3 of 4)

Organism: Mus musculus
Source: TFLink, small- and large-scale evidence

Targets, continued:
Mgmt, Mgp, Mgst1, Mgst3, Mia2, Mia3, Mib1, Mib2, Mical1, Mical2, Micall1, Micos10, Micu1, Micu2, Mid1, Mid1ip1, Mid2, Mideas, Midn, Mief1, Mief2, Mien1, Mier1, Mier2, Mier3,
Mif, Mif4gd, Miga1, Miga2, Miip, Mims1, Mims2, Mindy1, Mindy2, Mindy3, Mindy4, Mink1, Minpp1, Mios, Miox, Mipep, Mipol1, Mis12, Mis18a, Mis18bp1, Misp3, Mitd1, Mitf, Mix23, Mki67,
Mkks, Mkln1, Mknk1, Mknk2, Mkrn1, Mkrn2, Mkrn2os, Mks1, Mkx, Mlec, Mlf1, Mlh1, Mlh3, Mlkl, Mllt1, Mllt10, Mllt11, Mllt3, Mllt6, Mlph, Mlst8, Mlx, Mlxip, Mlxipl, Mlycd,
Mmaa, Mmab, Mmachc, Mmadhc, Mmd, Mmd2, Mme, Mmgt2, Mmp14, Mmp15, Mmp16, Mmp2, Mmp23, Mmp25, Mmp28, Mmp7, Mmp9, Mmrn1, Mms19, Mms22l, Mn1, Mnat1, Mnmip1, Mns1, Mnt,
Moap1, Mob1a, Mob1b, Mob2, Mob3a, Mob3c, Mob4, Mocos, Mocs1, Mocs2, Mocs3, Mogat1, Mogs, Mon1a, Mon1b, Mon2, Morc1, Morc2a, Morc4, Morf4l1, Morn1, Morn2, Morn3, Morn4, Morn5,
Mosmo, Mospd2, Mospd3, Mov10, Mov10l1, Moxd1, Mpc1, Mpc2, Mpdu1, Mpdz, Mphosph10, Mphosph6, Mphosph9, Mpi, Mplkip, Mplkipl1, Mpnd, Mpp1, Mpp2, Mpp3, Mpp4, Mpp7, Mpped1, Mpped2, Mprip,
Mpst, Mpv17, Mpv17l, Mpv17l2, Mpz, Mpzl1, Mpzl3, Mrap2, Mras, Mrc2, Mre11a, Mreg, Mrfap1, Mrgbp, Mrgpre, Mri1, Mrm1, Mrm2, Mrm3, Mrnip, Mro, Mroh1, Mroh5, Mroh8, Mrpl1,
Mrpl10, Mrpl11, Mrpl12, Mrpl13, Mrpl14, Mrpl15, Mrpl16, Mrpl17, Mrpl18, Mrpl19, Mrpl2, Mrpl20, Mrpl21, Mrpl23, Mrpl27, Mrpl28, Mrpl3, Mrpl30, Mrpl32, Mrpl33, Mrpl34, Mrpl37, Mrpl39, Mrpl40, Mrpl41,
Mrpl42, Mrpl43, Mrpl44, Mrpl45, Mrpl46, Mrpl47, Mrpl48, Mrpl49, Mrpl50, Mrpl51, Mrpl52, Mrpl53, Mrpl55, Mrpl57, Mrpl58, Mrpl9, Mrps10, Mrps11, Mrps12, Mrps14, Mrps15, Mrps16, Mrps17, Mrps18a, Mrps18b,
Mrps18c, Mrps2, Mrps21, Mrps22, Mrps23, Mrps24, Mrps25, Mrps26, Mrps27, Mrps28, Mrps31, Mrps33, Mrps34, Mrps35, Mrps5, Mrps7, Mrrf, Mrtfa, Mrtfb, Mrto4, Ms4a13, Ms4a4c, Ms4a4d, Msantd2, Msantd3,
Msc, Msh2, Msh3, Msh4, Msh5, Msh6, Msi1, Msi2, Msl1, Msl2, Msl3, Msmo1, Msn, Msrb2, Msrb3, Msto1, Msx1, Msx3, Mt-Cyb, Mt1, Mt2, Mt3, Mt4, Mta1, Mta2,
Mta3, Mtap, Mtarc2, Mtbp, Mtch1, Mtch2, Mtcl1, Mtcl2, Mtcl3, Mtco1, Mtco2, Mtcp1, Mtdh, Mterf2, Mterf3, Mterf4, Mtf1, Mtf2, Mtfmt, Mtfp1, Mtfr1, Mtfr1l, Mtfr2, Mtg1, Mtg2,
Mthfd1, Mthfd1l, Mthfd2, Mthfd2l, Mthfr, Mthfsd, Mtif2, Mtif3, Mtln, Mtmr1, Mtmr10, Mtmr11, Mtmr12, Mtmr14, Mtmr2, Mtmr4, Mtmr7, Mtmr9, Mtnap1, Mtnd1, Mtnd2, Mtnd3, Mtnd4, Mtnd4l, Mtnd5,
Mtnd6, Mtnr1a, Mto1, Mtor, Mtr, Mtres1, Mtrex, Mtrf1l, Mtrr, Mtss1, Mtss2, Mttp, Mturn, Mtus1, Mtus2, Mtx1, Mtx2, Mtx3, Muc15, Muc20, Mul1, Mus81, Musk, Mutyh, Mvb12a,
Mvb12b, Mvd, Mvk, Mvp, Mxd1, Mxd3, Mxd4, Mxi1, Mxra7, Mxra8, Myadm, Myadml2, Myb, Mybbp1a, Mybl2, Mybpc1, Mybpc2, Mybphl, Myc, Mycbp, Mycbp2, Mycl, Mycn, Myd88, Mydgf,
Myef2, Myg1, Myh10, Myh11, Myh13, Myh14, Myh9, Myl1, Myl12a, Myl12b, Myl3, Myl4, Myl6, Myl6b, Myl9, Mylip, Mylk, Mylk3, Mynn, Myo10, Myo15a, Myo16, Myo18a, Myo19, Myo1b,
Myo1c, Myo1d, Myo1e, Myo1f, Myo1h, Myo3b, Myo5a, Myo5b, Myo6, Myo9a, Myo9b, Myocd, Myocos, Myorg, Mypop, Myrf, Myrip, Mysm1, Myt1l, Myzap, Mzf1, Mzt2, N4bp1, N4bp2, N4bp2l1,
N4bp2l2, N4bp3, Naa10, Naa12, Naa15, Naa16, Naa20, Naa30, Naa35, Naa38, Naa40, Naa50, Naa60, Naalad2, Nab1, Nab2, Nabp1, Nabp2, Nacc1, Nacc2, Nadk, Nadk2, Nadsyn1, Nae1, Naf1,
Naga, Nagk, Naglu, Nagpa, Nags, Nalf2, Nampt, Nanp, Nans, Nap1l1, Nap1l4, Nap1l5, Napa, Napepld, Napg, Narf, Nars1, Nars2, Nasp, Nat10, Nat8f1, Nat8f3, Nat8f4, Nat8f5, Nat8l,
Nat9, Nav1, Nav2, Nav3, Naxd, Naxe, Nbas, Nbdy, Nbea, Nbeal1, Nbeal2, Nbl1, Nbn, Nbr1, Ncald, Ncam1, Ncam2, Ncapd2, Ncapg, Ncapg2, Ncaph, Ncaph2, Ncbp1, Ncbp2, Ncbp2as2,
Ncbp3, Nccrp1, Ncdn, Nceh1, Ncf1, Ncf2, Ncf4, Nck1, Nck2, Nckap1, Nckap5, Nckap5l, Nckipsd, Ncln, Ncmap, Ncoa1, Ncoa2, Ncoa4, Ncoa5, Ncoa6, Ncoa7, Ncor2, Ncs1, Ncstn, Ndc1,
Ndc80, Nde1, Ndel1, Ndfip1, Ndfip2, Ndor1, Ndrg1, Ndrg2, Ndrg3, Ndrg4, Ndst3, Ndufa1, Ndufa10, Ndufa11, Ndufa12, Ndufa13, Ndufa3, Ndufa5, Ndufa6, Ndufa7, Ndufa9, Ndufab1, Ndufaf1, Ndufaf2, Ndufaf3,
Ndufaf4, Ndufaf5, Ndufaf6, Ndufaf7, Ndufaf8, Ndufb10, Ndufb11, Ndufb2, Ndufb3, Ndufb5, Ndufb6, Ndufb8, Ndufb9, Ndufc1, Ndufc2, Ndufs1, Ndufs2, Ndufs3, Ndufs5, Ndufs6, Ndufs7, Ndufs8, Ndufv1, Ndufv2, Neb,
Nebl, Necab1, Necab2, Necab3, Necap1, Necap2, Nectin1, Nectin3, Nedd4, Nedd4l, Nedd8, Nedd9, Nefh, Nefl, Nefm, Negr1, Neil1, Neil2, Neil3, Nek1, Nek11, Nek2, Nek4, Nek5, Nek6,
Nek7, Nek8, Nek9, Nelfa, Nelfb, Nelfcd, Nelfe, Nell1, Nell2, Nemf, Nemp1, Nemp2, Nenf, Nes, Net1, Neto1, Neu1, Neu2, Neurl1a, Neurl2, Neurl4, Neurod1, Neurog1, Neurog3, Nexmif,
Nexn, Nf1, Nf2, Nfasc, Nfat5, Nfatc2, Nfe2l1, Nfe2l2, Nfia, Nfib, Nfic, Nfil3, Nfix, Nfkb1, Nfkb2, Nfkbib, Nfkbid, Nfkbil1, Nfkbiz, Nfrkb, Nfs1, Nfu1, Nfxl1, Nfya, Nfyb,
Nfyc, Ngb, Ngdn, Nherf1, Nhlrc1, Nhlrc2, Nhlrc3, Nhs, Nhsl1, Niban1, Niban3, Nicol1, Nid1, Nid2, Nif3l1, Nifk, Nim1k, Nin, Ninj1, Ninj2, Ninl, Nip7, Nipa1, Nipa2, Nipal1,
Nipal2, Nipal3, Nipal4, Nipbl, Nipsnap1, Nipsnap2, Nipsnap3a, Nipsnap3b, Nisch, Nit1, Nit2, Nkain1, Nkain3, Nkain4, Nkap, Nkapd1, Nkapl, Nkd1, Nkd2, Nkiras1, Nkiras2, Nkpd1, Nkrf, Nktr, Nkx1-1,
Nkx1-2, Nkx2-1, Nkx2-2, Nkx2-6, Nkx2-9, Nkx3-1, Nkx6-2, Nle1, Nlgn1, Nlgn2, Nlgn3, Nlk, Nln, Nlrc5, Nlrp14, Nlrx1, Nmb, Nmbr, Nmd3, Nme1, Nme2, Nme3, Nme4, Nme6, Nme7,
Nmi, Nmnat1, Nmnat2, Nmnat3, Nmral1, Nmrk1, Nmt1, Nmt2, Nmu, Nnat, Nnmt, Nnt, Noa1, Nob1, Noc2l, Noc3l, Noc4l, Noct, Nod1, Nod2, Nog, Nol10, Nol12, Nol3, Nol4,
Nol4l, Nol6, Nol8, Nolc1, Nono, Nop10, Nop14, Nop16, Nop2, Nop53, Nop56, Nop58, Nos1, Nos1ap, Nos2, Nosip, Nostrin, Notch1, Notch3, Notch4, Noto, Notum, Nova1, Nova2, Nox4,
Noxo1, Npas2, Npat, Npbwr1, Npc1, Npc2, Npcd, Npdc1, Npepl1, Npepps, Npffr1, Npffr2, Nphp1, Nphp3, Nphp4, Nphs1, Nphs2, Npl, Nploc4, Npm1, Npm3, Npnt, Nppb, Nppc, Npr1,
Npr2, Npr3, Nprl2, Nprl3, Nptn, Nptx1, Nptx2, Nptxr, Npy, Npy1r, Npy2r, Npy5r, Nqo1, Nqo2, Nr1d2, Nr1h2, Nr1h3, Nr1h4, Nr2c1, Nr2c2, Nr2c2ap, Nr2e1, Nr2e3, Nr2f1, Nr2f2,
Nr2f6, Nr3c2, Nr4a1, Nr4a2, Nr4a3, Nr5a1, Nr5a2, Nr6a1, Nradd, Nrap, Nras, Nrbf2, Nrbp1, Nrbp2, Nrdc, Nrde2, Nrep, Nrf1, Nrg1, Nrg2, Nrg3, Nrg4, Nrgn, Nrip1, Nrip3,
Nrm, Nrn1, Nrn1l, Nrp1, Nrp2, Nrros, Nrsn1, Nrxn1, Nrxn2, Nrxn3, Nsa2, Nsd1, Nsd2, Nsd3, Nsdhl, Nsf, Nsfl1c, Nsg1, Nsg2, Nsl1, Nsmaf, Nsmce1, Nsmce2, Nsmce3, Nsmce4a,
Nsmf, Nsrp1, Nsun2, Nsun3, Nsun4, Nsun5, Nsun6, Nsun7, Nt5c, Nt5c1a, Nt5c2, Nt5c3, Nt5c3b, Nt5dc1, Nt5dc3, Nt5e, Nt5el, Nt5m, Ntan1, Ntaq1, Ntf5, Nthl1, Ntm, Ntmt1, Ntmt2,
Ntn1, Ntn3, Ntn4, Ntng1, Ntrk1, Ntrk2, Ntrk3, Ntsr1, Nuak1, Nuak2, Nub1, Nubp1, Nubp2, Nubpl, Nucb2, Nucleolin, Nudcd1, Nudcd2, Nudt1, Nudt12, Nudt14, Nudt16, Nudt17, Nudt18, Nudt19,
Nudt2, Nudt21, Nudt22, Nudt3, Nudt4, Nudt5, Nudt6, Nudt8, Nudt9, Nuf2, Nufip1, Nufip2, Numa1, Numb, Numbl, Nup107, Nup133, Nup153, Nup155, Nup160, Nup188, Nup205, Nup210, Nup210l, Nup214,
Nup35, Nup37, Nup42, Nup50, Nup54, Nup58, Nup62cl, Nup85, Nup88, Nup93, Nupr2, Nusap1, Nutf2, Nvl, Nwd2, Nxf1, Nxn, Nxpe3, Nxpe4, Nxpe5, Nxph1, Nxph3, Nxph4, Nxt2, Nyap1,
Nynrin, Oaf, Oard1, Oas1f, Oat, Oaz1, Oaz2, Oaz3, Obi1, Obsl1, Oc90, Ocel1, Ociad1, Ociad2, Ocln, Ocrl, Odad1, Odad2, Odad3, Odad4, Odaph, Odc1, Odf2, Odf2l, Odr4,
Ofd1, Oga, Ogdh, Ogdhl, Ogfod1, Ogfod2, Ogfod3, Ogfr, Ogfrl1, Ogg1, Ogt, Ola1, Olfm1, Olfm3, Olfm4, Olfml2a, Olfml2b, Olig1, Olig2, Olig3, Oma1, Omt2a, Onecut1, Onecut2, Opa1,
Opa3, Opcml, Ophn1, Oplah, Opn1sw, Opn3, Opn5, Oprd1, Oprk1, Oprm1, Optc, Optn, Or10a3, Or10ad1b, Or10ad1c, Or10c1, Or10g6, Or13c7b, Or1ad8, Or1e26, Or1f12, Or2a5, Or2c1, Or3a4, Or4b1b,
Or51i2, Or52s19, Or52s6, Or55b4, Or6b3, Or6c38, Or6d13, Or6e1, Or8b8, Or9k2, Or9s13, Orai1, Orai2, Orai3, Orc1, Orc2, Orc3, Orc4, Orc5, Orc6, Ormdl1, Ormdl2, Ormdl3, Os9, Osbp,
Osbp2, Osbpl10, Osbpl11, Osbpl1a, Osbpl2, Osbpl5, Osbpl6, Osbpl7, Osbpl8, Osbpl9, Oscp1, Oser1, Osgep, Osgepl1, Osgin2, Osm, Osmr, Osr1, Osr2, Ost4, Ostf1, Ostm1, Otop1, Otop2, Otos,
Otp, Otub1, Otub2, Otud1, Otud3, Otud4, Otud5, Otud6b, Otud7a, Otud7b, Otulin, Otulinl, Otx1, Ovca2, Ovol1, Ovol2, Oxa1l, Oxct1, Oxct2a, Oxct2b, Oxld1, Oxnad1, Oxr1, Oxsm, Oxsr1,
P2rx2, P2rx3, P2rx4, P2rx5, P2rx6, P2rx7, P2ry12, P2ry2, P3h1, P3h2, P3h3, P3h4, P4ha1, P4ha2, P4ha3, P4hb, P4htm, Pa2g4, Pabir1, Pabpc1, Pabpc1l, Pabpc4, Pabpc5, Pabpn1, Pacrg,
Pacrgl, Pacs1, Pacs2, Pacsin1, Pacsin2, Pacsin3, Padi2, Padi6, Paf1, Pafah1b1, Pafah1b2, Pafah1b3, Pafah2, Pag1, Pagr1a, Pagr1b, Pah, Paics, Paip1, Paip2, Pak1ip1, Pak3, Pak4, Pak6, Pakap,
Palb2, Pald1, Palld, Palm, Palm3, Palmd, Pals1, Pals2, Pam, Pam16, Pan2, Pan3, Pank1, Pank2, Pank3, Panx1, Panx2, Panx3, Paox, Papola, Papolb, Papolg, Pappa, Papss1, Paqr3,
Paqr4, Paqr5, Paqr6, Paqr7, Paqr8, Paqr9, Pard3, Pard3b, Pard6a, Pard6b, Parg, Park7, Parl, Parm1, Parn, Parp11, Parp12, Parp14, Parp2, Parp3, Parp4, Parp6, Parp8, Parp9, Parpbp,
Pars2, Parva, Parvb, Pask, Pate1, Pate2, Patj, Patl1, Patz1, Pax1, Pax2, Pax3, Pax5, Pax6, Pax7, Pax8, Pax9, Paxbp1, Paxip1, Paxx, Pbdc1, Pbk, Pbld1, Pbld2, Pbp2,
Pbrm1, Pbx1, Pbx2, Pbx3, Pbx4, Pcbd1, Pcbd2, Pcbp1, Pcbp2, Pcbp3, Pcbp4, Pcca, Pccb, Pcdh1, Pcdh10, Pcdh11x, Pcdh15, Pcdh17, Pcdh18, Pcdh19, Pcdh7, Pcdh8, Pcdh9, Pcdha10, Pcdha11,
Pcdha4, Pcdha4b, Pcdha5, Pcdhac1, Pcdhga4, Pcdhga9, Pcdhgb1, Pcdhgc3, Pced1a, Pced1b, Pcf11, Pcgf1, Pcgf2, Pcgf3, Pcgf5, Pcgf6, Pcid2, Pcif1, Pck2, Pclo, Pcm1, Pcmt1, Pcmtd1, Pcmtd2, Pcna,
Pcnp, Pcnt, Pcnx1, Pcnx2, Pcnx3, Pcnx4, Pcolce, Pcp4l1, Pcsk2, Pcsk4, Pcsk6, Pcsk7, Pctp, Pcx, Pcyox1, Pcyox1l, Pcyt1a, Pcyt2, Pdap1, Pdcd10, Pdcd11, Pdcd2, Pdcd2l, Pdcd5, Pdcd6,
Pdcd6ip, Pdcl, Pdcl2, Pde10a, Pde11a, Pde12, Pde1b, Pde1c, Pde3b, Pde4a, Pde4b, Pde4c, Pde4d, Pde4dip, Pde5a, Pde6b, Pde6d, Pde7a, Pde7b, Pde8a, Pde8b, Pde9a, Pdf, Pdgfa, Pdgfc,
Pdgfd, Pdgfra, Pdgfrb, Pdhb, Pdhx, Pdia3, Pdia4, Pdia5, Pdik1l, Pdk1, Pdk2, Pdk3, Pdk4, Pdlim1, Pdlim2, Pdlim3, Pdlim4, Pdlim5, Pdlim7, Pdp1, Pdp2, Pdpk1, Pdpn, Pdpr, Pdrg1,
Pds5a, Pds5b, Pdss1, Pdss2, Pdxdc1, Pdxk, Pdxp, Pdzd11, Pdzd2, Pdzd4, Pdzd7, Pdzd8, Pdzk1ip1, Pdzrn3, Pdzrn4, Pea15a, Peak1, Pear1, Pebp1, Pecam1, Peds1, Pef1, Peg10, Peg12, Peli1,
Peli3, Pelo, Pelp1, Pemt, Penk, Per1, Per2, Per3, Perp, Pes1, Pet100, Pet117, Pex1, Pex10, Pex11b, Pex11g, Pex12, Pex13, Pex14, Pex16, Pex19, Pex26, Pex3, Pex5, Pex5l,
Pex6, Pex7, Pfas, Pfdn2, Pfdn4, Pfdn5, Pfdn6, Pfkfb1, Pfkfb2, Pfkfb3, Pfkfb4, Pfkl, Pfkp, Pfn1, Pfn2, Pfn3, Pfn4, Pgam1, Pgam5, Pgap1, Pgap2, Pgap3, Pgap4, Pgbd1, Pgbd5,
Pgd, Pgf, Pgghg, Pgk1, Pgls, Pglyrp1, Pgm2, Pgm2l1, Pgm3, Pgm5, Pgp, Pgpep1l, Pgrmc1, Pgrmc2, Pgs1, Phactr1, Phactr2, Phactr3, Phactr4, Phax, Phb2, Phc2, Phc3, Pheta1, Pheta2,
Phf1, Phf10, Phf12, Phf13, Phf14, Phf19, Phf2, Phf20, Phf21a, Phf21b, Phf23, Phf24, Phf3, Phf5a, Phf6, Phf7, Phf8, Phgdh, Phip, Phka1, Phkb, Phkg1, Phlda1, Phlda2, Phlda3,
Phldb1, Phldb2, Phldb3, Phlpp1, Phlpp2, Phospho1, Phospho2, Phox2a, Phox2b, Phpt1, Phrf1, Phtf1, Phtf2, Phyh, Phyhip, Phyhipl, Phykpl, Pi4k2a, Pi4ka, Pianp, Pias1, Pias2, Pias3, Pias4, Pibf1,
Picalm, Pick1, Pid1, Pidd1, Pierce2, Piezo1, Piezo2, Piga, Pigb, Pigc, Pigf, Pigg, Pigk, Pigl, Pign, Pigo, Pigp, Pigq, Pigs, Pigt, Pigu, Pigv, Pigw, Pigx, Pigyl,
Pigz, Pih1d1, Pih1d2, Pik3ap1, Pik3c2a, Pik3c2b, Pik3c3, Pik3ca, Pik3cb, Pik3cd, Pik3cg, Pik3ip1, Pik3r1, Pik3r2, Pik3r3, Pik3r4, Pik3r5, Pikfyve, Pim2, Pim3, Pimreg, Pin1, Pin4, Pink1, Pinlyp,
Pinx1, Pip4k2a, Pip4k2c, Pip4p1, Pip5k1a, Pip5k1b, Pip5kl1, Pipox, Pir, Pisd, Pithd1, Pitpna, Pitpnb, Pitpnc1, Pitpnm1, Pitpnm2, Pitrm1, Pitx1, Pitx2, Pitx3, Piwil2, Piwil4, Pja2, Pjvk, Pkd1,
Pkd1l2, Pkd2, Pkd2l2, Pkdcc, Pkdrej, Pkhd1l1, Pkia, Pkib, Pkig, Pklr, Pkm, Pkn1, Pkn2, Pkn3, Pknox1, Pknox2, Pkp1, Pkp2, Pkp3, Pkp4, Pla2g10, Pla2g12a, Pla2g12b, Pla2g15, Pla2g2c,
Pla2g2d, Pla2g4e, Pla2g6, Pla2g7, Pla2r1, Plaa, Plaat1, Plaat5, Plac1, Plac8, Plag1, Plagl1, Plagl2, Plau, Plaur, Plb1, Plbd1, Plcb1, Plcb2, Plcb3, Plcb4, Plcd1, Plcd3, Plcd4, Plce1,
Plcg1, Plch1, Plch2, Plcl1, Plcl2, Plcxd1, Plcxd2, Plcz1, Pld1, Pld2, Pld3, Pld5, Plec, Plek2, Plekha1, Plekha2, Plekha3, Plekha4, Plekha5, Plekha6, Plekha7, Plekha8, Plekhb1, Plekhb2, Plekhd1,
Plekhf1, Plekhf2, Plekhg1, Plekhg2, Plekhg3, Plekhg4, Plekhg5, Plekhh1, Plekhh2, Plekhh3, Plekhj1, Plekhm1, Plekhm2, Plekhm3, Plekho1, Plekho2, Plgrkt, Plin2, Plin3, Plk1, Plk2, Plk3, Plk4, Plk5, Pllp,
Plod1, Plod2, Plod3, Plp2, Plpbp, Plpp1, Plpp2, Plpp4, Plpp5, Plpp6, Plppr2, Plppr3, Plppr4, Plrg1, Pls1, Plscr1, Plscr3, Pltp, Plvap, Plxdc1, Plxdc2, Plxna1, Plxna4, Plxnb1, Plxnc1,
Plxnd1, Pm20d1, Pm20d2, Pmaip1, Pmel, Pmepa1, Pmis2, Pml, Pmm1, Pmm2, Pmp22, Pmpca, Pmpcb, Pms1, Pms2, Pmvk, Pnck, Pnisr, Pnkd, Pnkp, Pnldc1, Pnlip, Pnliprp1, Pnma1, Pnma2,
Pnma8b, Pnmt, Pnn, Pno1, Pnoc, Pnp, Pnpla2, Pnpla3, Pnpla7, Pnpla8, Pnpo, Pnpt1, Pnrc1, Pnrc2, Poc1a, Poc1b, Poc5, Podn, Podxl, Podxl2, Pofut1, Pofut2, Pogk, Poglut2, Poglut3,
Pogz, Pola1, Pola2, Pold1, Pold2, Pold3, Pold4, Poldip2, Poldip3, Pole, Pole2, Pole3, Pole4, Polg, Polg2, Polh, Poli, Polk, Poll, Polm, Poln, Polq, Polr1a, Polr1b, Polr1c,
Polr1d, Polr1e, Polr1f, Polr1g, Polr1h, Polr1has, Polr2a, Polr2b, Polr2c, Polr2d, Polr2e, Polr2f, Polr2g, Polr2i, Polr2j, Polr2l, Polr2m, Polr3a, Polr3b, Polr3c, Polr3d, Polr3e, Polr3f, Polr3g, Polr3gl,
Polr3h, Polrmt, Pom121, Pom121l12, Pom121l2, Pomc, Pomgnt1, Pomk, Pomp, Pomt1, Pomt2, Pon2, Pon3, Pop4, Pop5, Pop7, Popdc1, Popdc2, Popdc3, Por, Porcn, Pot1a, Pot1b, Pou2af3, Pou2f1,
Pou2f2, Pou3f3, Pou4f1, Pou4f2, Pou5f1, Pou6f1, Ppa1, Ppa2, Ppan, Ppara, Ppard, Ppargc1b, Ppat, Ppcdc, Ppcs, Ppdpf, Ppef2, Ppfia1, Ppfia2, Ppfia3, Ppfibp1, Ppfibp2, Pphln1, Ppia, Ppib,
Ppic, Ppid, Ppie, Ppif, Ppig, Ppih, Ppil1, Ppil2, Ppil3, Ppil4, Ppil6, Ppip5k1, Ppip5k2, Ppl, Ppm1a, Ppm1b, Ppm1d, Ppm1e, Ppm1f, Ppm1g, Ppm1j, Ppm1k, Ppm1l, Ppm1m, Ppme1,
Ppox, Ppp1ca, Ppp1cb, Ppp1cc, Ppp1r10, Ppp1r11, Ppp1r12a, Ppp1r12b, Ppp1r12c, Ppp1r13b, Ppp1r13l, Ppp1r14a, Ppp1r14b, Ppp1r15a, Ppp1r15b, Ppp1r16a, Ppp1r17, Ppp1r18, Ppp1r1a, Ppp1r1b, Ppp1r1c, Ppp1r2, Ppp1r21, Ppp1r26, Ppp1r35,
Ppp1r36, Ppp1r36dn, Ppp1r3c, Ppp1r3d, Ppp1r3e, Ppp1r3f, Ppp1r7, Ppp1r8, Ppp1r9a, Ppp1r9b, Ppp2ca, Ppp2cb, Ppp2r1a, Ppp2r2a, Ppp2r2b, Ppp2r2d, Ppp2r3a, Ppp2r3d, Ppp2r5a, Ppp2r5b, Ppp2r5d, Ppp2r5e, Ppp3ca, Ppp3cc, Ppp4c,
Ppp4r1, Ppp4r2, Ppp4r3a, Ppp4r3b, Ppp4r4, Ppp5c, Ppp6r1, Ppp6r3, Pprc1, Ppt2, Pptc7, Ppwd1, Ppy, Pqbp1, Pradc1, Prag1, Prc1, Prcd, Prcp, Prdm1, Prdm10, Prdm11, Prdm12, Prdm13, Prdm14,
Prdm15, Prdm16, Prdm5, Prdm6, Prdm8, Prdm9, Prdx1, Prdx2, Prdx3, Prdx4, Prdx5, Prdx6, Preb, Prelid1, Prelid2, Prelid3a, Prelid3b, Prep, Prepl, Prex1, Prex2, Prickle1, Prickle2, Prickle3, Prickle4,
Prim2, Prima1, Primpol, Prkaa1, Prkaa2, Prkab1, Prkab2, Prkaca, Prkacb, Prkag1, Prkag2, Prkag3, Prkar1a, Prkar1b, Prkar2a, Prkar2b, Prkca, Prkcb, Prkcd, Prkce, Prkcg, Prkci, Prkcq, Prkcsh, Prkcz,
Prkd1, Prkd3, Prkdc, Prkg1, Prkg2, Prkn, Prkra, Prkrip1, Prl3c1, Prlhr, Prlr, Prm2, Prmt2, Prmt3, Prmt5, Prmt7, Prmt9, Prn, Prob1, Proc, Procr, Prodh, Prok2, Prokr1, Prokr2,
Prom1, Prom2, Prorp, Prorsd1, Pros1, Proser1, Proser2, Proser3, Prox1, Prox2, Prpf18, Prpf19, Prpf3, Prpf31, Prpf38a, Prpf38b, Prpf39, Prpf4, Prpf40a, Prpf40b, Prpf4b, Prpf6, Prpf8, Prps1l3, Prps2,
Prpsap1, Prpsap2, Prr11, Prr12, Prr13, Prr14, Prr14l, Prr15, Prr15l, Prr16, Prr18, Prr19, Prr23a1, Prr23a2, Prr29, Prr3, Prr36, Prr5l, Prr7, Prrc1, Prrc2a, Prrc2b, Prrc2c, Prrg1, Prrg2,
Prrg3, Prrg4, Prrt1, Prrt1b, Prrt2, Prrt3, Prrt4, Prrx1, Prrx2, Prss12, Prss16, Prss21, Prss23, Prss32, Prss36, Prss37, Prss50, Prss57, Prss8, Prtn3, Prune1, Prune2, Prx, Prxl2a, Psap,
Psat1, Psd, Psd2, Psd3, Psd4, Psen1, Psen2, Psenen, Psg16, Psg18, Psip1, Psma1, Psma2, Psma3, Psma4, Psma5, Psma6, Psma7, Psma8, Psmb1, Psmb2, Psmb3, Psmb4, Psmb6, Psmb7,
Psmb8, Psmb9, Psmc2, Psmc3, Psmc3ip, Psmc4, Psmc5, Psmc6, Psmd1, Psmd11, Psmd12, Psmd13, Psmd2, Psmd3, Psmd4, Psmd5, Psmd7, Psmd8, Psmd9, Psme1, Psme2, Psme3, Psme3ip1, Psme4, Psmf1,
Psmg1, Psmg2, Psmg3, Psmg4, Pspc1, Psph, Psrc1, Pstk, Pstpip1, Pstpip2, Ptbp1, Ptbp2, Ptbp3, Ptcd1, Ptcd2, Ptcd3, Ptch1, Ptch2, Ptchd1, Ptchd1as, Ptdss2, Pten, Ptf1a, Ptger1, Ptger4,
Ptges, Ptges2, Ptges3, Ptges3l, Ptgfr, Ptgfrn, Ptgr3, Ptgs2, Pth1r, Pth2r, Pthlh, Ptk2, Ptk2b, Ptma, Ptms, Ptn, Ptov1, Ptp4a1, Ptp4a2, Ptp4a3, Ptpa, Ptpdc1, Ptpn1, Ptpn11, Ptpn12,
Ptpn13, Ptpn14, Ptpn18, Ptpn20, Ptpn21, Ptpn22, Ptpn23, Ptpn3, Ptpn4, Ptpn5, Ptpn6, Ptpn7, Ptpn9, Ptpra, Ptprb, Ptprd, Ptprg, Ptprj, Ptprk, Ptprm, Ptprn2, Ptprr, Ptprs, Ptprt, Ptpru,
Ptprz1, Ptrh1, Ptrh2, Ptrhd1, Pts, Pttg1, Pttg1ip, Ptx4, Puf60, Pum1, Pum2, Pum3, Pura, Purb, Purg, Pus1, Pus10, Pus3, Pus7, Pus7l, Pusl1, Pvalb, Pwwp2a, Pwwp2b, Pwwp3a,
Pwwp3b, Pxdc1, Pxdn, Pxk, Pxmp2, Pxn, Pxylp1, Pycr2, Pygb, Pygo1, Pygo2, Pym1, Pyroxd2, Pyy, Qars1, Qdpr, Qki, Qng1, Qpctl, Qrfpr, Qrfprl, Qrich1, Qrsl1, Qser1, Qsox1,
Qtgal, Qtman, Qtrt1, Qtrt2, R3hcc1, R3hcc1l, R3hdm2, R3hdm4, Rab10, Rab11a, Rab11b, Rab11fip1, Rab11fip2, Rab11fip3, Rab11fip4, Rab11fip5, Rab12, Rab13, Rab14, Rab15, Rab18, Rab19, Rab1a, Rab1b, Rab20,
Rab21, Rab22a, Rab23, Rab24, Rab27a, Rab27b, Rab29, Rab2a, Rab2b, Rab30, Rab31, Rab32, Rab33a, Rab33b, Rab34, Rab35, Rab36, Rab37, Rab38, Rab39a, Rab3a, Rab3c, Rab3gap1, Rab3gap2, Rab3il1,
Rab3ip, Rab40b, Rab40c, Rab43, Rab4a, Rab4b, Rab5c, Rab5if, Rab6b, Rab7, Rab7b, Rab8a, Rab8b, Rab9, Rabep1, Rabep2, Rabepk, Rabgap1, Rabgap1l, Rabgef1, Rabggta, Rabggtb, Rabif, Rabl2, Rabl3,
Rabl6, Rac1, Rac3, Racgap1, Rack1, Rad1, Rad17, Rad18, Rad23a, Rad23b, Rad50, Rad51ap1, Rad51ap2, Rad51c, Rad52, Rad54b, Rad54l, Rad54l2, Rad9a, Rad9b, Radil, Radx, Raet1e, Raf1, Rag2,
Rai1, Rai14, Rai2, Rala, Ralb, Ralbp1, Ralgapa1, Ralgapa2, Ralgapb, Ralgds, Ralgps1, Ralgps2, Raly, Ramac, Ramacl, Ramp1, Ramp2, Ramp3, Ran, Ranbp1, Ranbp17, Ranbp2, Ranbp3l, Ranbp6, Ranbp9,
Rangap1, Rangrf, Rap1a, Rap1b, Rap1gap, Rap1gap2, Rap1gds1, Rap2a, Rap2c, Rapgef1, Rapgef2, Rapgef3, Rapgef4, Rapgef6, Rapgefl1, Raph1, Rara, Rarb, Rarg, Rars1, Rars2, Rasa1, Rasa2, Rasa3, Rasa4,
Rasal1, Rasal2, Rasal3, Rasd1, Rasd2, Rasef, Rasgef1a, Rasgef1b, Rasgef1c, Rasgrf1, Rasgrf2, Rasgrp1, Rasgrp2, Rasl10a, Rasl10b, Rasl11a, Rasl11b, Rasl12, Rasl2-9, Rassf1, Rassf10, Rassf2, Rassf3, Rassf5, Rassf6,
Rassf7, Rassf8, Raver1, Raver2, Rax, Rb1, Rb1cc1, Rbbp4, Rbbp5, Rbbp6, Rbbp7, Rbbp8, Rbbp9, Rbck1, Rbfox3, Rbis, Rbks, Rbl1, Rbm10, Rbm11, Rbm12, Rbm12b1, Rbm12b2, Rbm14, Rbm15,
Rbm15b, Rbm18, Rbm20, Rbm22, Rbm24, Rbm25, Rbm26, Rbm33, Rbm34, Rbm38, Rbm39, Rbm4, Rbm42, Rbm43, Rbm44, Rbm47, Rbm48, Rbm4b, Rbm5, Rbm6, Rbm7, Rbm8a, Rbms1, Rbms2, Rbms3,
Rbmx, Rbmx2, Rbmxl1, Rbmxl2, Rbp2, Rbp4, Rbpj, Rbpms, Rbpms2, Rbsn, Rbx1, Rc3h1, Rc3h2, Rcan1, Rcan2, Rcan3, Rcbtb1, Rcbtb2, Rcc1, Rcc1l, Rcc2, Rccd1, Rce1, Rchy1, Rcl1,
Rcn1, Rcn2, Rcn3, Rcor1, Rcor2, Rcor3, Rcsd1, Rdh10, Rdh11, Rdh13, Rdh14, Rdh16, Rdh5, Rdm1, Rdx, Rec114, Recql, Recql4, Recql5, Reep2, Reep3, Reep4, Reep6, Rela, Relb,
Relch, Rell1, Rell2, Reln, Relt, Rem1, Ren1, Renbp, Repin1, Reps1, Reps2, Rer1, Rere, Rerg, Resf1, Rest, Retreg1, Retreg2, Retreg3, Retsat, Rev1, Rev3l, Rex1bd, Rexo1, Rexo2,
Rexo4, Rexo5, Rfc1, Rfc2, Rfc3, Rfc4, Rfc5, Rfesd, Rffl, Rfk, Rflna, Rflnb, Rfng, Rft1, Rftn1, Rfwd3, Rfx1, Rfx2, Rfx3, Rfx4, Rfx5, Rfx6, Rfx7, Rfx8, Rfxank,
Rfxap, Rgcc, Rgl1, Rgl2, Rgl3, Rgma, Rgmb, Rgp1, Rgs10, Rgs11, Rgs12, Rgs14, Rgs16, Rgs17, Rgs19, Rgs2, Rgs20, Rgs22, Rgs3, Rgs4, Rgs6, Rgs7, Rgs8, Rgs9, Rgs9bp,
Rhbdd1, Rhbdd2, Rhbdd3, Rhbdf1, Rhbdf2, Rhbdl1, Rhcg, Rheb, Rhebl1, Rhno1, Rhoa, Rhob, Rhobtb1, Rhobtb2, Rhobtb3, Rhoc, Rhod, Rhof, Rhog, Rhoj, Rhoq, Rhot2, Rhou, Rhpn1, Rhpn2,
Ribc1, Ribc2, Ric1, Ric3, Ric8a, Ric8b, Rictor, Rida, Rif1, Rigi, Riiad1, Rilp, Rilpl1, Rilpl2, Rimkla, Rimklb, Rims1, Rims2, Rims3, Rims4, Rin2, Rin3, Ring1, Rint1, Riok1,
Riok2, Riok3, Riox1, Riox2, Ripk1, Ripk2, Ripk4, Ripor1, Ripply2, Ripply3, Rita1, Rlbp1, Rln1, Rmc1, Rmdn1, Rmdn3, Rmi1, Rmnd1, Rmnd5a, Rmnd5b, Rmp64, Rnase12, Rnase4, Rnaseh1, Rnaseh2a,
Rnaseh2b, Rnaseh2c, Rnasek, Rnasel, Rnaset2a, Rnaset2b, Rnd2, Rnd3, Rnf10, Rnf103, Rnf11, Rnf111, Rnf112, Rnf113a1, Rnf114, Rnf115, Rnf121, Rnf122, Rnf123, Rnf126, Rnf128, Rnf13, Rnf130, Rnf135, Rnf138,
Rnf139, Rnf14, Rnf141, Rnf144a, Rnf144b, Rnf145, Rnf146, Rnf149, Rnf152, Rnf157, Rnf166, Rnf167, Rnf168, Rnf169, Rnf17, Rnf170, Rnf181, Rnf182, Rnf185, Rnf186, Rnf19a, Rnf19b, Rnf2, Rnf20, Rnf207,
Rnf208, Rnf212, Rnf213, Rnf214, Rnf215, Rnf216, Rnf217, Rnf220, Rnf227, Rnf24, Rnf25, Rnf31, Rnf32, Rnf34, Rnf38, Rnf39, Rnf4, Rnf41, Rnf43, Rnf44, Rnf5, Rnf6, Rnf7, Rnf8, Rnft1,
Rnft2, Rngtt, Rnls, Rnmt, Rnpc3, Rnpepl1, Rnps1, Ro60, Robo2, Robo3, Rock1, Rock2, Rogdi, Rom1, Romo1, Ropn1l, Ror2, Rora, Rorb, Rorc, Rp9, Rpa1, Rpa3, Rpain, Rpap1,
Rpap2, Rpe, Rpf1, Rpf2, Rpgr, Rpgrip1, Rpgrip1l, Rph3a, Rpia, Rpl10, Rpl10a, Rpl10l, Rpl11, Rpl12, Rpl13, Rpl13a, Rpl14, Rpl15, Rpl17, Rpl18, Rpl19, Rpl21, Rpl22, Rpl22l1, Rpl23,
Rpl23a, Rpl24, Rpl26, Rpl27, Rpl27a, Rpl28, Rpl29, Rpl3, Rpl30, Rpl31, Rpl34, Rpl35, Rpl35a, Rpl36, Rpl36a, Rpl37, Rpl37a, Rpl39l, Rpl4, Rpl41, Rpl5, Rpl6, Rpl7, Rpl7a, Rpl7l1,
Rpl9, Rplp0, Rplp2, Rpn2, Rpp14, Rpp21, Rpp25, Rpp25l, Rpp38, Rpp40, Rprd1b, Rprd2, Rprm, Rps10, Rps11, Rps12, Rps13, Rps14, Rps15, Rps15a, Rps16, Rps17, Rps18, Rps19, Rps19bp1,
Rps2, Rps20, Rps21, Rps23, Rps23rg1, Rps25, Rps27, Rps27a, Rps27l, Rps28, Rps29, Rps3, Rps4x, Rps5, Rps6, Rps6ka1, Rps6ka2, Rps6ka3, Rps6ka4, Rps6ka5, Rps6ka6, Rps6kb1, Rps6kb2, Rps6kc1, Rps7,
Rps8, Rps9, Rpsa, Rptor, Rpusd3, Rpusd4, Rrad, Rragb, Rragc, Rragd, Rras, Rreb1, Rrm2, Rrm2b, Rrp1, Rrp12, Rrp15, Rrp1b, Rrp36, Rrp7a, Rrp8, Rrp9, Rsad1, Rsad2, Rsbn1,
Rsbn1l, Rsf1, Rsl1d1, Rsl24d1, Rsph10b, Rsph3a, Rsph3b, Rsph4a, Rsph9, Rspo1, Rspo3, Rspo4, Rspry1, Rsrc1, Rsrc2, Rsrp1, Rsu1, Rtbdn, Rtca, Rtcb, Rtel1, Rtf1, Rtf2, Rtkn, Rtkn2,
Rtl8b, Rtn1, Rtn3, Rtn4, Rtn4ip1, Rtn4r, Rtn4rl1, Rtn4rl2, Rtp2, Rtp4, Rtraf, Rttn, Rubcn, Rufy1, Rufy2, Rufy3, Rufy4, Rundc1, Rundc3a, Rundc3b, Runx1t1, Runx2, Runx3, Rusc1, Rusc2,
Rusf1, Ruvbl1, Ruvbl2, Rwdd1, Rwdd2a, Rwdd2b, Rwdd3, Rwdd4a, Rxfp2, Rxfp3, Rxra, Rxrb, Rxrg, Rxylt1, Rybp, Ryk, Ryr1, Ryr2, Ryr3, S100a10, S100a16, S100a2, S100a6, S100pbp, S1pr1,
S1pr5, Sack1a, Sack1b, Sack1d, Sack1f, Sack1h, Sacm1l, Sacs, Sae1, Safb, Safb2, Sall2, Sall3, Sall4, Samd1, Samd10, Samd11, Samd12, Samd14, Samd15, Samd4, Samd5, Samd8, Samd9l, Samhd1,
Samm50, Samtor, Sanbr, Sap25, Sap30, Sap30bp, Sap30l, Sapcd2, Sar1a, Sar1b, Saraf, Sardh, Sarm1, Sarnp, Sars1, Sart1, Sart3, Sash1, Sass6, Sat1, Satb1, Satb2, Sav1, Saxo1, Saxo2,
Saxo6, Saysd1, Sbds, Sbf1, Sbf2, Sbk1, Sbno1, Sbno2, Sbspon, Sc5d, Scaf1, Scaf11, Scaf4, Scaf8, Scai, Scamp2, Scamp3, Scamp4, Scamp5, Scand1, Scap, Scara3, Scarb1, Scarb2, Scarf2,
Sccpdh, Scd1, Scel, Scfd1, Scfd2, Scg2, Scg3, Scg5, Scgb1a1, Scgb1b24, Scgb2b26, Scgb2b3, Scgn, Schip1, Scin, Sclt1, Scly, Scmh1, Scml4, Scn10a, Scn1a, Scn1b, Scn3b, Scn4b, Scn5a,
Scn7a, Scn8a, Scn9a, Scnm1, Scnn1a, Scnn1b, Scnn1g, Sco1, Sco2, Scoc, Scp2, Scpep1, Scrib, Scrn1, Scrn2, Scrn3, Scrt1, Scrt2, Sct, Scube1, Scube2, Scube3, Scx, Sdad1, Sdc1,
Sdc2, Sdc3, Sdc4, Sdcbp, Sdccag8, Sde2, Sdf2, Sdf2l1, Sdf4, Sdha, Sdhaf1, Sdhaf2, Sdhaf3, Sdhaf4, Sdhb, Sdhc, Sdhd, Sdk1, Sdk2, Sdr9c7, Sec11a, Sec11c, Sec13, Sec14l1, Sec14l2,
Sec14l4, Sec14l5, Sec16a, Sec16b, Sec22a, Sec22b, Sec22c, Sec23a, Sec23b, Sec24a, Sec24b, Sec24c, Sec24d, Sec31a, Sec61a1, Sec61a2, Sec61b, Sec61bl, Sec61g, Sec62, Sec63, Secisbp2, Secisbp2l, Seh1l, Sel1l,
Sel1l3, Selenbp1, Selenof, Selenoi, Selenok, Selenom, Selenon, Selenop, Selenos, Selenot, Selenov, Selenow, Selplg, Sem1, Sema3a, Sema3c, Sema3d, Sema3e, Sema3f, Sema3g, Sema4a, Sema4b, Sema4c, Sema4d, Sema4g,
Sema5a, Sema5b, Sema6a, Sema6b, Sema6c, Sema6d, Sema7a, Senp1, Senp3, Senp5, Senp6, Senp7, Senp8, Sephs1, Sephs2, Sepsecs, Septin1, Septin10, Septin11, Septin12, Septin2, Septin3, Septin4, Septin7, Septin8,
Septin9, Serac1, Serbp1, Serf1, Serf2, Sergef, Serhl, Serinc1, Serinc2, Serinc3, Serinc4, Serinc5, Serp1, Serp2, Serpina12, Serpina3a, Serpina3c, Serpinb1b, Serpinb5, Serpinb6a, Serpinb6b, Serpinb6c, Serpinb6e, Serpinb7, Serpinb9c
